# oxidoreductase activity, acting on NAD(P)H

Organism: Dictyostelium discoideum
Source: Gene Ontology annotations
Aspect: molecular function
Evidence codes: IBA biological aspect of ancestor; IEA electronic annotation; ISS sequence or structural similarity

Catalysis of an oxidation-reduction (redox) reaction in which NADH or NADPH acts as a hydrogen or electron donor and reduces a hydrogen or electron acceptor.

Genes annotated directly (3):
- DDB_G0276037 (zinc-containing alcohol dehydrogenase): enables, IBA
- aif (apoptosis inducing factor): enables, ISS
- DDB_G0272440 (alcohol dehydrogenase): enables, IBA

Genes annotated directly: enables, IEA (7):
nad11 nad3 nad4L nad7 nad9 ndufs8 redC

Further genes annotated to more specific terms (34):
- coxA (cytochrome c oxidase assembly protein)
- cyb5r1 (NADH-cytochrome b5 reductase)
- DDB_G0270104 (hypothetical protein)
- DDB_G0271532 (pyridine nucleotide-disulphide oxidoreductase, NAD-binding region domain-containing protein)
- DDB_G0271752 (NADH:flavin oxidoreductase/NADH oxidase domain-containing protein)
- DDB_G0271884 (alcohol dehydrogenase)
- DDB_G0275647 (cytochrome b5 domain-containing protein)
- DDB_G0277969 (NADH:flavin oxidoreductase/NADH oxidase domain-containing protein)
- DDB_G0279473 (NADH:flavin oxidoreductase/NADH oxidase domain-containing protein)
- DDB_G0280551 (hypothetical protein)
- DDB_G0283649 (NADPH-dependent FMN reductase family protein)
- DDB_G0286923 (NADH:flavin oxidoreductase/NADH oxidase domain-containing protein)
- DDB_G0287561 (NADH:flavin oxidoreductase/NADH oxidase domain-containing protein)
- DDB_G0287765 (NADH:flavin oxidoreductase/NADH oxidase domain-containing protein)
- DDB_G0288729 (zinc-containing alcohol dehydrogenase)
- DDB_G0290197 (calcium-binding EF-hand domain-containing protein)
- DDB_G0293114 (NADH:flavin oxidoreductase/NADH oxidase domain-containing protein)
- DDB_G0295661 (pyridine nucleotide-disulphide oxidoreductase, NAD-binding region domain-containing protein)
- nad1
- nad2
- nad4
- nad5
- nad6
- ndufa9 (NADH dehydrogenase [ubiquinone] 1 alpha subcomplex subunit 9, mitochondrial)
- ndufs4 (ETC complex I subunit conserved family protein)
- ndufs7 (NADH dehydrogenase Fe-S protein 7)
- ndufv1 (NADH dehydrogenase ubiquinone flavoprotein 1)
- ndufv2 (NADH dehydrogenase)
- noxA (flavocytochrome b large subunit)
- noxB (flavocytochrome b large subunit)
- noxC (flavocytochrome b large subunit)
- pyroxd1 (pyridine nucleotide-disulfide oxidoreductase domain-containing protein 1)
- redA (NADPH-cytochrome-P450 oxidoreductase)
- redB (NADPH-cytochrome-P450 oxidoreductase)

Identifier: GO:0016651
Parent terms: is a oxidoreductase activity
Child terms with annotated genes: NADH dehydrogenase activity (23); NADPH dehydrogenase activity (10); oxidoreductase activity, acting on NAD(P)H, heme protein as acceptor (5); oxidoreductase activity, acting on NAD(P)H, quinone or similar compound as acceptor (22); oxidoreductase activity, acting on NAD(P)H, oxygen as acceptor (5)
